GO term: homologous chromosome pairing at meiosis
Species: Drosophila melanogaster
Database: Gene Ontology annotations
Description: The meiotic cell cycle process where side by side pairing and physical juxtaposition of homologous chromosomes is created during meiotic prophase. Homologous chromosome pairing begins when the chromosome arms begin to pair from the clustered telomeres and ends when synaptonemal complex or linear element assembly is complete.
Identifier: GO:0007129
Parent terms: is a chromosome organization involved in meiotic cell cycle; part of homologous chromosome segregation
Child terms with annotated genes: synaptonemal complex assembly (6)
Aspect: biological process
Evidence codes: IBA biological aspect of ancestor; IMP mutant phenotype

Genes annotated directly (2):
- cona (corona): involved in, IMP PMID:18802461
- uno (univalents only): involved in, IMP (part of achiasmate meiosis I; part of male meiosis I; occurs in condensed chromosome) PMID:33001976

Genes annotated directly: involved in, IBA (4):
- Fancd2 (Fancd2)
- narya (narya)
- nenya (nenya)
- vilya (vilya)

Further genes annotated to more specific terms (5):
ball, c(3)G, corolla, Nipped-B, SA1
